# mitochondrial translational termination

Organism: Aspergillus nidulans FGSC A4
Source: Gene Ontology annotations
Aspect: biological process
Evidence codes: IBA biological aspect of ancestor; IEA electronic annotation

The process resulting in the release of a polypeptide chain from the ribosome in a mitochondrion, usually in response to a termination codon (note that mitochondria use variants of the universal genetic code that differ between different taxa).

Genes annotated directly (2):
- ANIA_03462 (putative mitochondrial translation release factor (RF-1)): involved in, IEA
- ANIA_10205 (ribosome-recycling factor): involved in, IBA

Identifier: GO:0070126
Synonyms: mitochondrial translation termination
Parent terms: is a translational termination; part of mitochondrial translation
